Organism: Homo sapiens
Source: miEAA, miRPathDB GO Molecular function mature

microRNAs (1):
hsa-miR-3936

microRNA set: monocarboxylic acid transmembrane transporter activity
